Organism: Homo sapiens
Source: Enrichr library Transcription Factor PPIs
Set type: proteins that physically interact with the named protein or belong to its complex

Genes (20):
SUMO2 CTBP2 SMAD1 CDK1 SMAD2 SMAD6 CDK6 SRF CTBP1 SMAD3 GTF2A1 DRAP1 MAPK8 SOX2 SIRT1 EP300 SMARCA4 SERPINH1 UBR4 KAT5

Gene list: ZEB1
